Organism: Homo sapiens
Source: Harmonizome dataset GeneSigDB Published Gene Signatures
Set type: PubMedID
Association: gene-PubMedID associations by PubMedID of publication reporting gene signature
Measurement: association by data aggregation

Genes (30):
ACTR2 AMY1A CALD1 CFDP1 CLEC4A CLIC4 CLINT1 COX7B DUOX2 FKTN GAS1 GATM GOLM1 GPX1 GRAMD1C HNMT LBR LTF MRPL40 MTF2 PAH REG3A RGS19 SAMHD1 SCN9A
SNAPC1 ST7 TLR3 TPST2 ZNF652

Gene list: 15791284-Table2
Study: PMID:15791284
Link: http://genesigdb.org/genesigdb/signaturedetail.jsp?signatureId=15791284-Table2
